# Norovirus Hu/GII.4/Randwick/NSW882J/2011/AU VP1

Organism: Homo sapiens
Source: Enrichr library Virus-Host PPI P-HIPSTer 2020
Set type: human proteins that interact, or are predicted to interact, with a virus or viral protein
Resource: http://phipster.org/

Genes (40):
- AP2A1 (adaptor related protein complex 2 subunit alpha 1)
- APP (amyloid beta precursor protein)
- ARHGEF4 (Rho guanine nucleotide exchange factor 4)
- ATM (ATM serine/threonine kinase)
- BAG3 (BAG cochaperone 3)
- BRCA1 (BRCA1 DNA repair associated)
- CD8A (CD8 subunit alpha)
- CSNK2A1 (casein kinase 2 alpha 1)
- EGFR (epidermal growth factor receptor)
- ELAVL1 (ELAV like RNA binding protein 1)
- EP300 (EP300 lysine acetyltransferase)
- ERBB2 (erb-b2 receptor tyrosine kinase 2)
- FLNA (filamin A)
- FN1 (fibronectin 1)
- FYN (FYN proto-oncogene, Src family tyrosine kinase)
- GRB2 (growth factor receptor bound protein 2)
- HSPA5 (heat shock protein family A (Hsp70) member 5)
- IGSF8 (immunoglobulin superfamily member 8)
- ITGA4 (integrin subunit alpha 4)
- KIR3DS1 (killer cell immunoglobulin like receptor, three Ig domains and short cytoplasmic tail 1)
- LILRB1 (leukocyte immunoglobulin like receptor B1)
- LILRB2 (leukocyte immunoglobulin like receptor B2)
- NPM1 (nucleophosmin 1)
- PFAS (phosphoribosylformylglycinamidine synthase)
- SFN (stratifin)
- SRC (SRC proto-oncogene, non-receptor tyrosine kinase)
- STAT1 (signal transducer and activator of transcription 1)
- STAT3 (signal transducer and activator of transcription 3)
- SUMO1 (small ubiquitin like modifier 1)
- SUMO2 (small ubiquitin like modifier 2)
- TARS1 (threonyl-tRNA synthetase 1)
- TERF1 (telomeric repeat binding factor 1)
- TERF2 (telomeric repeat binding factor 2)
- VCAM1 (vascular cell adhesion molecule 1)
- YWHAB (tyrosine 3-monooxygenase/tryptophan 5-monooxygenase activation protein beta)
- YWHAE (tyrosine 3-monooxygenase/tryptophan 5-monooxygenase activation protein epsilon)
- YWHAG (tyrosine 3-monooxygenase/tryptophan 5-monooxygenase activation protein gamma)
- YWHAH (tyrosine 3-monooxygenase/tryptophan 5-monooxygenase activation protein eta)
- YWHAQ (tyrosine 3-monooxygenase/tryptophan 5-monooxygenase activation protein theta)
- YWHAZ (tyrosine 3-monooxygenase/tryptophan 5-monooxygenase activation protein zeta)
